Organism: Canis lupus familiaris
Source: Gene Ontology annotations
Aspect: biological process
Evidence codes: IEA electronic annotation

Genes annotated directly (1):
- AIF1 (allograft inflammatory factor 1): involved in, IEA

GO term: negative regulation of smooth muscle cell chemotaxis
Any process that stops, prevents, or reduces the frequency, rate, or extent of smooth muscle cell chemotaxis.
Identifier: GO:0071672
Synonyms: down regulation of smooth muscle cell chemotaxis; down-regulation of smooth muscle cell chemotaxis; downregulation of smooth muscle cell chemotaxis
Parent terms: is a negative regulation of smooth muscle cell migration; is a negative regulation of chemotaxis; is a regulation of smooth muscle cell chemotaxis
Regulates: negatively regulates smooth muscle cell chemotaxis
